Organism: Homo sapiens
Source: ChEA3 tissue library, hematopoietic
Content: genes co-expressed with the factor in samples of this tissue

Co-expressed genes (300):
RP11-360D2.1, TSPY14P, TNFRSF25, DNMT3L, KIAA0040, MKLN1, C6orf58, GRIK4, SEMG2, RP5-874C20.8, LTA, VDAC1P6, FBXL15, PSMD4P1, COX6B1P1, GTF2F2P1, COG7, CCHCR1, LPP, PSD, HSPA8P13, RP11-324J13.3, ZC3H6, MANBA, LCN10,
VDAC1P5, VDAC1P2, C12orf71, ZIC1, AC010150.1, SEC31B, SLK, MRPL54, NBPF11, INPP5B, RNF41, RP11-963H1.1, HACD1, RPL35AP19, UBR2, VDAC1P10, NPY, AC000041.8, GTF2F2, RP11-302F12.2, VDAC1P11, XRCC6P5, METRN, RIPK1, RCN2,
VDAC1P13, RP11-603B24.1, AFM, DPPA3, PSMD4, ZNF827, PLG, BAG1, SSBP2, APBB1IP, CHCHD2P3, CENPCP1, RP11-367H5.8, EVI5L, USP34, AC083873.4, CGA, RELCH, BRAF, LAT2, INTS10, LUZP2, TBXA2R, LHX5, RNPC3,
ACTL6B, HTATSF1P1, CYLC2, SLC25A20, OR6K1P, ERMAP, RP11-490K7.4, RINT1, SMU1, ANAPC13, EBAG9, GJB1, NANOGNB, TMEM210, SDHAP2, P2RY14, API5P1, PRPF3, ZC3HAV1, HNRNPH1, BAHD1, PGAM4, PLGLB2, TULP2, RP11-484L7.1,
RASAL1, PAIP1, ERC2, LARP7P2, RP13-1056D16.2, SH2D4B, RHOC, E2F2, TTYH1, RP11-626A5.2, DLGAP2, HIF1A, SPON1, ZRANB3, HMGB1P8, RAPGEF5, BTF3P10, SMARCE1, ERG, PPP5D1P, RP11-75L1.2, SFXN1, NECAB1, RP5-1057J7.1, ZNF678,
ANKH, TMEM243, MTERF3, RP11-483G21.3, GINM1, RP11-1042B17.1, HLA-T, GKAP1, CTA-268H5.9, AC026271.5, PIPOX, NADK2, LSP1P1, CHCHD2P8, AL022237.3, RPS7P11, ST13P5, FAM133B, AC240274.1, RP11-534P19.1, RP11-409C19.2, SLC52A1, FLG2, SP140L, RP3-467N11.2,
RIMKLB, ATL2, RP11-629B11.4, VPS11, PRCD, RP11-526D8.11, RP4-604A21.1, APOC1P1, ZC3H12D, CHIAP2, XRCC6P1, RP13-235E23.1, RPL10AP3, CTC-559E9.2, CTD-2517O10.5, ST13P18, CHCHD2P11, MUC20, SLC19A1, LRP5L, KIAA1586, CCDC18, CTD-2666L21.3, CHIC2, EFCAB10,
RC3H2, PPP4R1L, SLC44A3-AS1, RP11-358L22.2, RPL7P55, RP11-136G2.1, SERF1A, IARS1, AC091633.2, RP11-476C8.2, SEPTIN4, RP11-275I14.2, RPL30P11, RP11-101E3.5, HLA-G, CCNJL, RINL, ZNF485, ZNF518A, PCGF6, WNK4, ARMH4, PODN, CARINH, FAM149A,
NPTXR, MIER3, EBNA1BP2, SNX16, CAPRIN2, KDM2A, TPT1P3, RP11-94D20.1, IGSF1, CYP2B7P, IPO5P1, ARID2, INKA2, SMIM3, TLCD3B, PNLIPP1, PHF13, EID2, RICTOR, CARD8, USF1, GYG2P1, TRPM3, PRRC1, AKR1B10P2,
ATP5MFP3, CTD-2521M24.13, CHST3, RP11-76H14.2, SCTR, AP000347.4, OLFML1, IQCN, GSTT4, TRAM1L1, LARP6, NKAIN3, XRCC6P2, ZMYM5, REPIN1, RP11-395L14.17, PAEP, ADCK2, PBLD, RPS6KA1, ZBTB21, RPL13P12, PATL2, RP11-318G8.2, SLC35A3,
SLC30A6, TPRXL, RP11-347C12.1, CHCHD2P2, NPHP1, ADAMTS17, MAST1, COLGALT1, HMGN2P23, REXO2, RPS27AP1, RP11-925D8.1, SULT6B1, CTD-2086L14.1, APBA2, RP11-1046B16.1, ISLR2, LMCD1, CDS2, OSBPL8, RP5-859M6.1, SDCBPP2, KRT18P59, CNTNAP5, RPSAP62,
CHRNB3, TAX1BP1, RPL21P6, ARHGDIG, LRRC19, EIF3FP3, MFSD6, UGT8, NACA4P, SEC22B, SYP, FRMD1, RAET1K, ZBED11, RP3-445O10.1, SMARCE1P3, IL17RC, ST13P3, EEF1A1P21, FOXP2, MAPK13, CDH18, RPL13AP3, ARK2C, AC013404.1

Transcription factor: LCORL (ligand dependent nuclear receptor corepressor like)
